# ZNF366 (zinc finger protein 366)

Organism: Homo sapiens
Source: ChIP-Atlas target genes
Method: ChIP-seq peaks within 1 kb of the transcription start site, averaged over public experiments; at most 1,000 genes are listed

Genes ranked by mean peak score (1000):
GPBP1, PBX2, PABPC1, NINJ2, NCF2, CDC50A, RAB11FIP1, ASPHD2, DRC8, HEXIM1, SLC35F5, SSBP2, SETDB1, ARRDC2, IL7R, SNRPC, BCL2L2-PABPN1, BCL2L2, P3H2, TRIM69, HNMT, FSCN3, ETV3L, ZBTB4, POLR2A,
PAXBP1, SRP72, TSC22D4, NR3C1, WDR74, ARHGEF11, TIMM17A, FAM168A, MEF2C, LILRB1, GTF2IRD2B, IQUB, ATXN7L1, RASA1, SKA2, PRR11, RAB39A, NFKBIE, VCPIP1, C8orf44-SGK3, KLHL27, FUCA1, BMP1, AHCTF1, SLC15A3,
IRF2, RSPRY1, PSME3IP1, BTN2A2, WDR12, CARF, RNF20, DHRS9, FPR2, BCDIN3D, STX7, AHCYL2, CTSC, NME7, BLZF1, ZNF710, AAAS, CD40, AIP, FAM174C, H2AZ1, CUL3, DDX1, VMP1, PTRH2,
TBC1D4, CAPG, ATXN2L, MRPL1, USP38, ZNF512B, PIK3CD, OGA, VPS26A, CTNND1, SNX30, NLRP12, TXNIP, GBA1, TTC9C, FBXO11, TMEM87B, ZNF385A, FLI1, TNFSF15, TWSG1, CBLL1, NFKB1, PACC1, FCRLB,
GFM1, CSF2RA, KHDRBS1, BAZ2A, HELLS, SCYL2, DEPDC4, UBASH3B, SELL, TRAPPC9, SYNCRIP, HIBCH, AIF1, SIGLEC6, MTRNR2L8, GTF2IRD2, HPS5, GTF2H1, AKAP11, LAMP1, CSK, DICER1, ZMIZ2, EPC2, ARHGAP9,
ADAM10, ZNF366, STX6, SPPL2A, CASP1, NPEPPS, EXPH5, CNPY3, DNASE2, HMGCR, GPATCH8, ZBTB37, SMAP2, PISD, FOXP4, FCGR2B, PAPLN, POC5, DDI2, TOB1, FERMT3, WASHC4, ARHGAP10, COTL1, DCAF12,
XPO1, MCTS1, INTS9, HMBOX1, GLIPR1L2, FAM204A, BLTP3B, SMG7, SMIM15, ATP6V1B2, SIRT4, CYP4F3, MIIP, RBPJ, UBE2S, BCL6, KAT5, DIO1, FNDC3B, MARS1, PPP1R18, TLR1, PRPF38A, ORC1, PNP,
GCSAM, CES1, PRDM8, CCL3, BAZ2B, LDB1, PIK3R5, MCUB, SNX8, DIXDC1, PGA3, UBE2E2, IREB2, GPR84, USH1G, OTOP2, ITSN1, CRYZL1, TPCN2, LILRA1, THNSL1, ANKRD17, HNRNPD, LILRB2, GABPB2,
ANGPTL4, PGA5, SLAIN2, APPBP2, CD53, LACTB, HNRNPA3, RFK, TLE4, REL, SIGLEC15, PGA4, OXSR1, SLC43A3, CCNH, ARSD, ABCB4, MAP3K11, NPTN, CASP8, PIK3R3, SMNDC1, C17orf75, SMAD2, RPS26,
MAGEF1, SUGT1, ZNF668, ZNF646, EXD1, CHP1, PROCR, DDX60L, AMIGO2, OPTN, CCDC3, BST1, SLC3A2, TIAM1, WBP1L, AKAP13, NBPF12, CUL7, SRC, SLC25A6, ZDHHC6, VTI1A, PDLIM2, PHF21A, DRAM1,
DNMT3A, TNRC18, TRIM27, OAS1, SELENOF, HS2ST1, SLITRK3, EMSY, SNX16, TIAL1, CCDC7, PAFAH1B1, IVNS1ABP, HRH2, CMC2, ATP2B1, GRB2, RHOG, P2RY14, C5orf15, TRAF3, NUDT15, MED13L, CD37, FABP5,
ARID5A, SASS6, BRD7, AGPAT2, ZC3H12C, NFKBIZ, ALOX5AP, USP34, STX18, STK3, P2RY12, UBE2R2, LNPEP, PLXNB2, RUNX1, PAK1, MTIF2, REEP5, RNFT1, RBM14-RBM4, RBM14, ARFGEF2, PGM2L1, CAPZA2, CNOT6,
SKIL, ARID2, DENND4B, TAGAP, LMO2, SPRED2, LYPD5, ITPKB, LRRC4, PPP4R3A, PPP1R12B, CALCR, ZNF488, MINK1, TFAM, SGPP2, SEPHS1, DNAJB12, SLC22A16, ALCAM, RSRP1, DGLUCY, PSAP, GAN, BTF3L4,
RNPEP, ARPC3, SLAMF1, TRIM25, SERPINI1, PDCD10, SUMO1, UST, PEA15, S100A11, ZNF33A, POLR3GL, ANKRD34A, TET2, OASL, LPP, N4BP2, LCP1, CLEC10A, LPXN, GLUL, GAS7, FUT4, RNPS1, ZNF670,
MTRNR2L2, INTS2, WHR1, DXO, KLK10, GNAI2, MTHFD1L, UBE2I, TMIGD3, ADORA3, VPS72, CNEP1R1, VTN, H2AC19, H2AC18, SELPLG, EPC1, RCC1L, CRACR2A, KDM7A, GSG1, ROCK2, DCAF1, PTGIR, KPNB1,
DAZAP2, SEC16A, C9orf163, ULK4, SPRING1, RNFT2, GAB2, CTSZ, ZBTB20, BCL11A, NFIA, H3C15, H3C14, ST3GAL2, NDUFS3, KBTBD4, CLDN7, TAL1, GRAMD1A, GHRL, MLKL, PHC1, TNFSF13B, CXCR2, SUZ12,
PAN3, MRPL35, ZNF384, RIC8B, ST6GAL1, IKBKE, PRXL2A, CNN2, TIGD1, EIF4E2, GTF2H4, KCTD9, CDCA2, PPP2CB, MAPKAPK2, ACBD5, NRL, CLTC, TMEM131L, SERPINB1, EBF1, ITGAL, PRPF38B, NME1-NME2, NME1,
GPR137, CTBS, BAD, FLAD1, BORCS5, MINDY1, FBXL19, GSN, IQSEC3, EAF2, ADGRE2, IL3RA, CLEC4A, SDS, TAF5, MCUR1, NIBAN3, ABI1, MLLT1, TICAM2, TNPO2, ZFHX2, GIMAP2, BEST1, CCDC102A,
TESK2, CDCP1, TRIM38, BRWD3, GSTO1, DDX59, DCTN4, TNFSF11, KIF1B, GUCY2D, ARF3, RBM34, RPRD2, TSKU, LIPN, GCA, SUN2, SNRNP35, MTMR14, ZNF575, STAG2, APOBEC2, FBXW4, CAPN1, SC5D,
GCNT3, C1orf53, RAB1B, FAM111A, R3HDM2, KAT8, CD1A, H4C15, H4C14, WDFY3, HAX1, USP14, USP48, INPP5D, CDH22, ITPRID2, CD36, RTN4IP1, QRSL1, PTGES3, EMP3, POLDIP3, TMEM220, B4GALT7, PRKAR1A,
THAP12, PIPOX, GVQW3, TCP11L2, CA11, TCP11L1, NR1D2, RAP1B, NAGA, MRC1, FAIM, IL19, CELF1, UBE2B, GATB, CDKL3, TMEM164, ZFAND3, ELK3, SVBP, ITGAM, ERMAP, CIITA, CDK17, VPS54,
TRAPPC14, MMP14, ARFGEF1, CCNI, POLQ, EVI5, TOMM70, LNP1, SAMD8, CACNB3, IL10, MIDEAS, OS9, MYSM1, SYNPO2L, MTFR1, TSLIG1, RBBP4, SP100, SHQ1, FPR1, SIRPB1, DCT, PLAGL1, PCK2,
UMAD1, ARPIN, LARP1, FAM53C, CDC25C, NDUFB1, CPSF2, SEMA3A, LDAH, CSDE1, XIAP, PHAX, DOCK8, NMNAT1, LZIC, MPC2, DCAF6, TAF13, TRIB1, CDKN1A, CAMK2D, USP22, SLC6A12, H2BC21, H2AC21,
H2AC20, COPB1, PRPF40A, KNTC1, DYNC2H1, TXNDC12, ZNF292, PYGB, BANK1, EEA1, SLC2A3, CNOT2, SPATA13, IL4I1, GAPT, CACUL1, FBXO33, TRIM56, CSF1R, KPNA4, DHX8, CASP4, ERF, TRIM13, HLA-F,
TSPO, HECTD2, NAT1, CD244, COPS7A, ARHGAP27, LTBP1, TOP3A, SMCR8, SLAMF8, ME2, SEC63, PROCA1, HMGB1, ANKRD22, NFYC, LRRC25, TLK1, ITPRIP, CCR1, SLC1A4, SEL1L3, TPM3, NUFIP2, FOXN3,
COQ5, MDN1, CIC, BTG1, PKM, PLXND1, UBE2M, TIPRL, RAB13, PMVK, MEIG1, NUP62, BTK, ATF5, USP32, ZFYVE26, TMEM160, RPL26, ZNF438, INO80D, CCDC77, ATN1, SYK, GXYLT1, EIF4G2,
CPXM1, RUSC1, DPYSL2, WFDC10A, HSD17B12, XRCC5, CTSK, CUL5, RBMS3, ELP3, PIH1D2, NKAPD1, H2BC5, POLA2, RGL1, ARPC5, EXOC6, ATXN7L2, ENOSF1, S100A13, PRRC2C, CHTOP, TARDBP, H1-4, DDX50,
CEACAM21, CALML4, TIMELESS, PLEKHH3, KDM3A, EXO1, ANKRD66, ATF6, RAD51AP1, FERRY3, BCL2L13, UTP3, MTMR2, USP54, PCED1B, L3MBTL3, MMADHC, STX16, SDR39U1, RAB33B, SLC35B2, RAB17, PGAP1, ARHGAP5, CWF19L1,
CD300LB, MARK2, KLHL6, BBLN, ETS2, RUVBL2, POLR3E, ILRUN, GYS1, ABHD12B, RIN2, KPNA6, FAM107B, DSTYK, CHMP4A, TBC1D16, NUP155, DNAJB4, SPA17, SIAE, ZNF148, POMP, GGPS1, ARID4B, IBA57,
CCDC71L, AXDND1, USP1, SPAST, RALY, TBC1D30, MAP3K12, LAPTM5, GNS, DSE, MTR, ARRDC4, TLR4, AP2S1, LEKR1, CHID1, YWHAB, FBXL14, CERS6, SLC9D1, SKAP2, DCUN1D2, GOLGA3, TCF25, MRPS30,
PNRC1, GAB1, NOM1, ZNF142, VDAC2, MSANTD2, BCS1L, TMEM258, LEMD2, FEN1, WLS, TUBB, MXI1, ZMIZ1, LEPROT, HDGFL2, XPNPEP1, SRSF4, RAB8B, POLG, PPIL3, NIF3L1, FCGRT, RAD52, EPS8L3,
C14orf93, SAMD1, ALDH3A2, MICU2, UBE2L5, PCDH9, PBK, ZNF672, SLPI, GBP3, DENR, OR4N4C, MRPL44, MAML2, RNH1, MX2, TMEM123, OSER1, ITGA4, TSPYL4, RABEP1, CATSPERG, WNT5A, FAM13A, RNF187,
TINF2, ATXN1, ATG101, TNF, CEP164, USP11, MAP3K20, BMS1, TBPL1, PRKCD, CAST, PCNX2, AKR1D1, CPM, YME1L1, UHRF1, HNF1B, SGPL1, LTBR, RGPD2, RGPD1, PURB, PDCD7, TMEM255B, RAB44,
POLR1D, CFAP91, WAS, TFRC, SLC35E2B, MTMR6, SH3BGRL, HMGN5, NFKBIA, CD58, ZCWPW1, PEX3, MEPCE, HDAC7, ADAT2, RAB4B, N4BP2L2, CFAP418, PPP4R3B, PDZD8, DCAF11, ZNF114, THAP6, IPO13, YPEL4,
MBD2, BPI, UBE3B, SP4, MFSD8, ABHD18, SHTN1, CTDSPL, COQ10A, NDUFS5, ARL1, PKD1, ARMH3, GLIPR1, FRAT1, BLTP3A, PELO, LRG1, ITGA1, KCNS3, IDS, SHOC2, PATL1, SP1, SLC50A1,
CAVIN3, SYVN1, PLEKHA4, KAZALD1, FAM133B, SEC24D, DHRS12, ZYG11B, RPL6, FGGY, TNFSF13, SPPL3, ARHGAP24, CLNS1A, STRIP1, TMBIM6, LPGAT1, ANP32A, DERA, TRPS1, BFSP1, SLC2A6, MED6, SMG6, BCL3,
DDX39B, CCDC90B, ARHGAP35, SATB1, BLM, STAMBP, SLC7A7, LACC1, CCDC122, ST3GAL1, QRICH1, KAT6B, EYA3, ABL1, FOXP1, THOC1, SFR1, SAA1, SHOX2, SFSWAP, SIK2, AVEN, OGFOD2, NCOR2, TRMT1L,
SWT1, SSU72, SLC35B3, RPS6KA1, ANO10, ABHD5, SEMA3C, GOSR1, ZNF518A, THEM4, DLAT, WAC, JMJD7-PLA2G4B, JMJD7, EED, CHEK1, ZNF487, TASOR, CAB39, UPF2, SP140, SP110, INTS6, SIRT1, MEF2D,
UBE2N, GBGT1, EIF1, ZNF280C, RABGGTA, POLK, CERT1, TBC1D5, TYROBP, TTC17, SENP1, PFKM, AHDC1, PSTK, FFAR4, CYP4F11, PI4KB, EIF3A, ATXN2, TSPAN4, POLR2L, SLC36A4, OTUB1, KDM5A, TTC39C,
PLEK, FCER1G, CD84, CD276, NUP42, DIPK2A, DCP1B, SELENOT, NRBF2, MIB2, ENTPD1, XPOT, VPS36, ZNF408, TRIM39, PRKCA, OR4M2, ARHGAP1, RBM47, FABP6, CC2D1B, UCHL3, JADE2, COMMD6, BIRC2
